# Congenital Hypotonia, Epilepsy, Developmental Delay, and Digital Anomalies

Organism: Homo sapiens
Source: Rat Genome Database disease ontology annotations
Evidence codes: IAGP association of genotype and phenotype

A syndromic neurodevelopmental disorder characterized by severe global developmental delay, impaired intellectual development with poor or absent language, significant motor disability with inability to walk, dysmorphic facial features, skeletal anomalies, and variable congenital anomalies.

Genes annotated directly (1):
- ATN1 (atrophin 1): IAGP from ClinVar; IAGP from OMIM; IAGP from ClinVar PMID:25741868

Identifier: DOID:9007455
Synonyms: CHEDDA
Parent terms: is a epilepsy; is a Muscle Hypotonia; is a Developmental Disabilities
